Compound: PD080775
Species: Homo sapiens
Database: Probes & Drugs

Targets (4):
- CTSB (cathepsin B): biochemical pActivity 5.13
- CTSK (cathepsin K): biochemical pActivity 9.05
- CTSL (cathepsin L): biochemical pActivity 6.46
- CTSS (cathepsin S): biochemical pActivity 6.76
